Organism: Rattus norvegicus
Source: Gene Ontology annotations
Aspect: cellular component
Evidence codes: IBA biological aspect of ancestor; IDA direct assay; IEA electronic annotation; ISO sequence orthology; ISS sequence or structural similarity

Genes annotated directly (33):
- Kcnj10 (potassium inwardly-rectifying channel, subfamily J, member 10): located in, IDA PMID:20466875
- Pdgfa (platelet derived growth factor subunit A): located in, ISS; ISO
- Lipc (lipase C, hepatic type): located in, IDA PMID:9020876
- Myo6 (myosin VI): located in, IDA PMID:18653479; IEA
- Erbb2 (erb-b2 receptor tyrosine kinase 2): located in, IDA PMID:15800203
- Crb1 (crumbs cell polarity complex component 1): located in, IDA PMID:25878282; IEA; ISO
- Lyz2 (lysozyme 2): located in, IDA PMID:9208328
- Cftr (CF transmembrane conductance regulator): located in, IDA PMID:16575514
- Fscn1 (fascin actin-bundling protein 1): is active in, IBA | located in, IDA PMID:18855019; IEA; ISO
- Tprn (taperin): located in, ISS; IEA; ISO
- Spn (sialophorin): located in, IDA PMID:8421057; IDA PMID:9472040; IEA
- Cbr1l2 (carbonyl reductase 1 like 2): located in, IDA PMID:16457595
- Myo1a (myosin IA): is active in, IBA | located in, ISS; ISO
- Ctsl (cathepsin L): located in, IDA PMID:15085256
- Nedd4 (NEDD4 E3 ubiquitin protein ligase): located in, IDA PMID:9227416
- Espn (espin): located in, IDA PMID:16413524; IEA; ISO
- Prom2 (prominin 2): is active in, IBA | located in, IDA PMID:17109118
- Ca2 (carbonic anhydrase 2): located in, IDA PMID:16575514
- Rdx (radixin): is active in, IBA | located in, IDA PMID:11438984; IDA (part of thyroid follicular cell) PMID:21047789; IEA; ISO
- Atp7a (ATPase copper transporting alpha): located in, IDA PMID:24614235
- Tgfb1 (transforming growth factor, beta 1): colocalizes with, ISS; IEA | located in, ISO
- Atp6v1b1 (ATPase H+ transporting V1 subunit B1): located in, ISS; IEA; ISO
- Msn (moesin): is active in, IBA | located in, ISS; IEA; ISO
- Cbr1l1 (carbonyl reductase 1 like 1): located in, IDA PMID:16457595
- Cnp (2',3'-cyclic nucleotide 3' phosphodiesterase): located in, IDA PMID:16876328
- Rapgef3 (Rap guanine nucleotide exchange factor 3): located in, IDA (part of thyroid follicular cell) PMID:21047789; ISO
- Fabp2 (fatty acid binding protein 2): located in, IDA PMID:10666570
- Hyal2 (hyaluronidase 2): located in, ISS; ISO
- Dlg1 (discs large MAGUK scaffold protein 1): located in, IDA PMID:19587293
- Bpifa1 (BPI fold containing family A, member 1): located in, IDA PMID:11821380
- Oxtr (oxytocin receptor): located in, IDA PMID:11456414
- Cd44 (CD44 molecule): located in, ISS; IEA; ISO
- Cbr1 (carbonyl reductase 1): located in, IDA PMID:16457595

Genes annotated directly: is active in, IBA (6):
- Myo1e (myosin IE)
- Fscn3 (fascin actin-bundling protein 3)
- Myo1h (myosin IH)
- Myo1f (myosin IF)
- Myo1d (myosin ID)
- Myo1b (myosin Ib)

Genes annotated directly: located in, ISO (18):
Clic4, Jam3, Aoc3, Clrn1, Dcxr, Spef1, Aqp5, Foxa1, Bbs2, Atp6v1e1, Tek, Atp6v1a, Cblif, Pdgfra, Angpt1, Wwox, Exoc4, Cdh1

Genes annotated directly: located in, IEA; ISO (17):
- Atp6v1b2 (ATPase H+ transporting V1 subunit B2)
- Calml4 (calmodulin-like 4)
- Cdhr2 (cadherin-related family member 2)
- Cdhr5 (cadherin-related family member 5)
- Clca1 (chloride channel accessory 1)
- Fmn2 (formin 2)
- Icam2 (intercellular adhesion molecule 2)
- Ift20 (intraflagellar transport 20)
- Iqgap2 (IQ motif containing GTPase activating protein 2)
- Lrrk2 (leucine-rich repeat kinase 2)
- Nherf1 (NHERF family PDZ scaffold protein 1)
- Ptprh (protein tyrosine phosphatase, receptor type, H)
- Slc10a2 (solute carrier family 10 member 2)
- Slc27a4 (solute carrier family 27 member 4)
- Ush1c (USH1 protein network component harmonin)
- Vcam1 (vascular cell adhesion molecule 1)
- Vil1 (villin 1)

Genes annotated directly: is active in, IBA | located in, IEA; ISO (5):
Grxcr2, Myo7b, Anks4b, Myo1g, Ezr

Genes annotated directly: is active in, IBA | located in, ISO (4):
Enpp7, Prom1, Stard10, Myo1c

Genes annotated directly: located in, IEA (4):
Grxcr1, Podxl, Otop1, Cd302

Further genes annotated to more specific terms (27):
- Ceacam1 (CEA cell adhesion molecule 1)
- Itgb3 (integrin subunit beta 3)
- Ceacam20 (CEA cell adhesion molecule 20)
- Itgav (integrin subunit alpha V)
- Amn1 (antagonist of mitotic exit network 1 homolog)
- Pdzk1 (PDZ domain containing 1)
- Pdpn (podoplanin)
- Cd24 (CD24 molecule)
- Cubn (cubilin)
- Slc26a2 (solute carrier family 26 member 2)
- Dpep1 (dipeptidase 1)
- Nfasc (neurofascin)
- Izumo1r (IZUMO1 receptor, JUNO)
- Slc7a5 (solute carrier family 7 member 5)
- Mttp (microsomal triglyceride transfer protein)
- Akr1b1 (aldo-keto reductase family 1 member B1)
- Amn (amnion associated transmembrane protein)
- Slc7a8 (solute carrier family 7 member 8)
- Si (sucrase-isomaltase)
- Slc6a6 (solute carrier family 6 member 6)
- Ctnnb1 (catenin beta 1)
- Scarb1 (scavenger receptor class B, member 1)
- Slc7a11 (solute carrier family 7 member 11)
- Muc4 (mucin 4, cell surface associated)
- Slc38a4 (solute carrier family 38, member 4)
- Slc34a2 (solute carrier family 34 member 2)
- Adcy6 (adenylate cyclase 6)

GO term: microvillus
Thin cylindrical membrane-covered projections on the surface of an animal cell containing a core bundle of actin filaments. Present in especially large numbers on the absorptive surface of intestinal cells.
Identifier: GO:0005902
Parent terms: is a actin-based cell projection
Child terms with annotated genes: microvillus membrane (35); Schwann cell microvillus (3)
